Set: Human adenovirus 41 short fiber protein
Species: Homo sapiens
Database: Enrichr library Virus-Host PPI P-HIPSTer 2020
Set type: human proteins that interact, or are predicted to interact, with a virus or viral protein
Resource: http://phipster.org/

Genes (26):
- ATM (ATM serine/threonine kinase)
- BAG3 (BAG cochaperone 3)
- BARD1 (BRCA1 associated RING domain 1)
- CD8A (CD8 subunit alpha)
- CDKN2A (cyclin dependent kinase inhibitor 2A)
- CTNNB1 (catenin beta 1)
- CXADR (CXADR cell adhesion molecule)
- EGFR (epidermal growth factor receptor)
- FN1 (fibronectin 1)
- GRB2 (growth factor receptor bound protein 2)
- ILK (integrin linked kinase)
- ITGA4 (integrin subunit alpha 4)
- NFKB1 (nuclear factor kappa B subunit 1)
- NOTCH1 (notch receptor 1)
- SFN (stratifin)
- SMAD3 (SMAD family member 3)
- SRC (SRC proto-oncogene, non-receptor tyrosine kinase)
- STAT1 (signal transducer and activator of transcription 1)
- STAT3 (signal transducer and activator of transcription 3)
- VCAM1 (vascular cell adhesion molecule 1)
- YWHAB (tyrosine 3-monooxygenase/tryptophan 5-monooxygenase activation protein beta)
- YWHAE (tyrosine 3-monooxygenase/tryptophan 5-monooxygenase activation protein epsilon)
- YWHAG (tyrosine 3-monooxygenase/tryptophan 5-monooxygenase activation protein gamma)
- YWHAH (tyrosine 3-monooxygenase/tryptophan 5-monooxygenase activation protein eta)
- YWHAQ (tyrosine 3-monooxygenase/tryptophan 5-monooxygenase activation protein theta)
- YWHAZ (tyrosine 3-monooxygenase/tryptophan 5-monooxygenase activation protein zeta)
